Organism: Homo sapiens
Source: Rat Genome Database disease ontology annotations
Evidence codes: IAGP association of genotype and phenotype

Genes annotated directly (1):
- STEAP3 (STEAP3 metalloreductase): IAGP from ClinVar; IAGP from OMIM; IAGP from ClinVar PMID:28492532

Disease: Hypochromic Microcytic Anemia with Iron Overload 2
Identifier: DOID:9008190
Synonyms: AHMIO2; ANEMIA, HYPOCHROMIC MICROCYTIC, WITH IRON OVERLOAD 2; SEVERE CONGENITAL HYPOCHROMIC ANEMIA WITH RINGED SIDEROBLASTS; STEAP3-related condition
Parent terms: is a Hypochromic Microcytic Anemia with Iron Overload
